Transcription factor: KLF12 (KLF transcription factor 12)
Species: Homo sapiens
Database: ChEA3 tissue library, ovary
Content: genes co-expressed with the factor in samples of this tissue

Co-expressed genes (300):
OR1S1, RNASE3, MTCYBP22, TRBV25-1, CCDC158, C17orf78, OR6A2, OR2M7, FAM217A, ZNF727, OR51L1, USF3, NAPB, BPIFB9P, SLC5A11, HSPD1P5, RP11-700P18.2, NDST3, RP11-1110J8.1, VPS35P1, ADAM3B, ZFP28, RSU1P2, AQP4, KIR2DS4,
PRAMEF32P, MTCO1P46, OR11I1P, GOLGA8Q, RP11-32B5.2, ATAD2B, ASS1P10, MAGEB6, KB-67B5.12, OR2A3P, TRBV7-7, SCN7A, POTEI, OR13A1, TGIF1P1, OR5H8, CTC-344H19.6, VDAC1P4, GPR156, CD46P1, NUCLEOLINP2, RP11-602M11.4, IFNA6, WIZP1, RP11-93H10.1,
RP11-48L13.1, MS4A15, CEACAMP4, GLULP5, CCNJP1, RP4-734P14.4, CTC-448F2.6, SIGLEC6, RP11-344P13.3, OR13I1P, CRYBA1, RP11-162A12.3, RP11-335E14.1, SPDYE12, RP11-615I2.3, HTR1DP1, RP3-355L5.3, PIWIL2, PSMC1P7, MICD, PRSS37, HNRNPA1P5, FUT5, SHMT1P1, RP11-511I11.2,
CDNF, RBMXL2, ZDHHC4P1, RPS2P45, RP11-473P24.2, REXO1L3P, RPS12P27, HMGN2P28, KLHL34, SLC2A14, GAPDHP52, KLRC4, OR11H2, TMCC1P1, RPL14P5, MTCYBP16, RPL7P40, CTD-3105H18.16, RP11-540B6.2, MFRP, PCF11, ZNF417, AC004076.7, RPRD1B, KIDINS220,
COL6A6, FRG2KP, AC003080.4, IFT172, RPS2P4, PHB1P4, TDRD15, RPL21P41, GRPR, ALMS1, RP11-207F8.1, OPRM1, KCNU1, MYCBP2, RGS17P1, ZNF253, XXBAC-B33L19.15, OTOGL, NBPF26, BMS1P17, OR11H1, CTD-2302E22.1, REXO1L10P, FEM1AP2, CES5A,
BRD10, OR1S2, RP11-286H14.4, WASHC2EP, RP11-584P21.4, ZFP3, FAM9B, TET2, HELZ, FAM86JP, NOSTRIN, APLF, NIPBL, TCF12, ANKRD36B, GS1-388B5.1, RP11-747H7.1, CHD6, ALLC, BLTP1, HERC1, CTD-2544L4.1, RP11-809H16.3, HIVEP1, HMCN1,
PDZD9, BOLA2P1, KRT18P62, AC003989.4, CNOT6L, RP11-573M3.3, ART4, GYG1P1, OR13F1, LAMTOR3P2, ASH1L, RP5-882O7.4, PLA2R1, ARID2, VPS13B, RP11-497H16.8, TNN, SUMO2P6, ACTG1P17, XRN1, NEK11, NUP210L, ATM, AC009948.7, TOGARAM1,
KMT2E, KCNMB3, NPM1P11, SMG1, PDS5B, RP11-281O15.7, ZNF101P2, KRT17P2, FMO9P, PARN, TAF1, THADA, CTAGE3P, CFAP161, TCF4, NME9, AKAP11, ZNF318, LRP1B, SLC7A13, PPP2R5E, KMT2C, CNTRL, ZNF708, DCDC1,
CATSPER3, GAPT, TENM1, TMCO2, TAFA1, ADGRA3, INTS6, DOCK9, BTNL8, ANKAR, CT55, TMEM168, C2CD5, STPG4, PARP4P1, UGGT2, RNF38, AC098614.2, BICRAL, ABCA1, USP34, WHAMM, TSPYL6, RALGAPB, RP11-6L6.2,
OR4F13P, DHRS4L1, AKAP9, ATG2B, PRKAG3, CENPC, SCN9A, ITPR2, SMG1P3, ANKRD36, IGIP, MALRD1, TTC21B, DOP1A, MYEF2, IMPG1, MORF4L1P1, HNRNPA1P74, F8, PDE4DIP, ECPAS, CNTN3, LRRC37A2, RP11-632K20.7, LRRC37A7P,
ENAM, ATP1A4, PSG8, ATF7IP, PBRM1, MACO1, ABCA13, ABCA5, ZNF728, OR2L9P, TET1, ASXL3, NSFP1, ANKRD31, ZNF717, KALRN, FAM13C, NBPF14, GDAP2, ZMYM2, CTD-2331H12.5, HFM1, ABCA6, BIN2, MROH7-TTC4,
ANKRD36C, LTN1, OR1J4, SMG1P1, CTD-2311B13.10, MROH8, SSC5D, VWA8, RANBP3L, ASB9, CXCR6, ZNF736, GRIA1, PLXDC2, MEP1B, AMY2B, RAPGEF5, CHRM3, SPICE1, ZNF679, ABCA9, DNAH8, KIF27, SPINT3, AC008268.2
